# neurodevelopmental disorder with eye movement abnormalities and ataxia

Organism: Xenopus laevis
Source: Alliance of Genome Resources disease annotations
Evidence codes: IEA electronic annotation

An autosomal dominant intellectual developmental disorder that is characterized by global developmental delay apparent from infancy and that has material basis in heterozygous mutation in the FRMD5 gene on chromosome 15q15. Affected individuals show delayed walking with an unsteady gait, variably impaired intellectual development, learning disabilities, and speech difficulties.

Associated genes (2):
- frmd5.L (FERM domain containing 5 L homeolog): implicated via orthology, IEA based on FRMD5 (Hsa)
- frmd5.S (FERM domain containing 5 S homeolog): implicated via orthology, IEA based on FRMD5 (Hsa)

Identifier: DOID:0081275
Synonyms: FRMD5-related condition; NEDEMA
Parent terms: is a autosomal dominant intellectual developmental disorder; is a Ataxia; is a Eye Abnormalities
